Organism: Candidozyma auris
Source: Gene Ontology annotations
Aspect: biological process
Evidence codes: IEA electronic annotation

Genes annotated directly: acts upstream of or within, IEA (6):
B9J08_001227, B9J08_003306, B9J08_004550, CJI97_001379, CJI97_003381, CJI97_004902

Further genes annotated to more specific terms (6):
CJI97_002722, B9J08_002669, B9J08_001875, B9J08_003632, CJI97_000809, CJI97_005284

GO term: glucose metabolic process
The chemical reactions and pathways involving glucose, the aldohexose gluco-hexose. D-glucose is dextrorotatory and is sometimes known as dextrose; it is an important source of energy for living organisms and is found free as well as combined in homo- and hetero-oligosaccharides and polysaccharides.
Identifier: GO:0006006
Synonyms: cellular glucose metabolic process; glucose metabolism
Parent terms: is a hexose metabolic process
Child terms with annotated genes: glucose catabolic process (2); gluconeogenesis (4)
